mmu-miR-184
Mus musculus, miRecords validated targets

Validated targets (2):
- Bin3 (bridging integrator 3): PMID 20795863
- Sfrp4 (secreted frizzled-related protein 4): PMID 18500251
